# NCI-H1435

Organism: Homo sapiens
Source: Harmonizome dataset Klijn et al., Nat. Biotechnol., 2015 Cell Line Gene CNV Profiles
Set type: cell line
Association: gene-cell line associations by copy number variation of gene across cell lines
Measurement: copy number variation by microarray

Non-small cell lung cancer cell line. (BRENDA Tissue and Enzyme Source Ontology, BTO_0003004)

High copy number (1638):
KCTD21-AS1, ALG8, MIR5579, KCTD14, SPMIP5, AQP11, USP35, RSF1, KCTD21, AAMDC, GAB2, SLIT1, MCMBP, TENM4, INTS4, THRSP, SLIT1-AS1, NDUFC2-KCTD14, MIR4682, SEC23IP, CLNS1A, PRLHR, NARS2, HSPA12A, MIR708,
PNLIPRP1, PNLIPRP2, CACUL1, PNLIP, LOC643797, NDUFC2, AGBL1-AS1, GOLPH3, LINC01210, SOX14, SORCS3-AS1, RNU6-16P, GRM5-AS1, MIR3166, TRIM55, RAB38, CRH, LINC00967, RRS1-DT, AGBL1, RRS1, TYR, ADAM12, TUBA8, PEX26,
USP18, GGT3P, LOC727983, LOC100287541, LOC642643, GRM5, NOX4, FLJ41941, CCDC90B, DLG2, ATE1OSP, NSMCE4A, WDR11-DT, VXN, ARHGAP19-SLIT1, DOCK1, ADHFE1, LOC100506282, ANKRD42, PCF11, RAB30-DT, RAB30, SNORA70E, DDIAS, INPP5F,
PRCP, SORCS3, COPB2, MRPS22, RBP2, LOC100507291, RBP1, NAALAD2, CHORDC1, DNAJC5B, CDS1, FOLH1B, TRIM49D2, TRIM53AP, TRIM51EP, TRIM64B, TRIM49, TRIM77, TRIM64, UBTFL1, TRIM49C, TRIM49D1, GFRA1, KALRN, PCAT4,
ANTXR2, NKX6-1, GSC2, TSSK2, ESS2, LINC01311, SLC25A1, CLTCL1, MTFR1, ARMC1, PDE7A, WDR11, FAM181B, AREG, EREG, EPGN, RASGEF1B, LINC01561, LINC00575, TMEM150C, ENOPH1, MIR575, HNRNPD, HNRNPDL, PRDM8,
LCOR, MIR607, SCD5, HELQ, DGCR6, PRODH, ABRAXAS1, MRPS18C, HPSE, GPAT3, DGCR5, DGCR2, COQ2, VCPIP1, C8orf44, PTTG3P, MYBL1, MIR759, CPA6, C8orf44-SGK3, INSYN2A, TCTN3, SGK3, ATE1, ENTPD1,
ENTPD1-AS1, CC2D2B, PLPP4, USO1, NUP54, ART3, ANXA3, GUCY2EP, MIR548AH, MIR4450, LINC01094, LOC652119, DUX1, FRG2B, SHROOM3, SDC1, LOC644669, MIR378C, COPS5, SNHG6, SNORD87, PPP1R42, TCF24, CSPP1, MCMDC2,
SEC31B, NDUFB8, HIF1AN, PIK3AP1, STBD1, CCDC158, FAM47E-STBD1, ARFGEF1, SORBS1, BLNK, TSKU, PKD2L1, RPL13AP5, CXCL13, SCD, BLOC1S2, CCNJ, MIR3157, ZNF518A, FRAS1, WNT8B, LOC100287576, DGCR11, OLMALINC, SMTN,
SNORA12, CWF19L1, CHUK, SCARB2, CDKL2, G3BP2, DNMBP, LOC100131826, DNMBP-AS1, LOC100652925, SELENOM, SEPTIN11, LINC00251, CRTAC1, MIR4296, CDC45, C22orf39, UFD1, MRPL40, CLDN5, HIRA, MRPL1, ABCC2, TLL2, DNTT,
OPALIN, TM9SF3, ENTPD7, CXCL9, CXCL10, SDAD1, CTBP2, LINC01299, PPEF2, NAAA, CXCL11, MORC2, FAM47E, TUG1, ALDH18A1, SPRN, MTG1, ARHGAP19, ANKRD30B, SOWAHB, CHST15, ERLIN1, ODAPH, CCNI, CCNG2,
FRAT1, PAX2, CPN1, CENPC, THAP6, RCHY1, PGAM1, RRP12, PDLIM1, ICOS, CNOT6L, MIR3156-2, HPSE2, NPS, C10orf90, R3HCC1L, LOC441025, C10orf120, CNNM1, MORC2-AS1, PTPRE, GOT1, LOXL4, COX15, MGMT,
SLC25A28, CUTC, OSBP2, UBTD1, FRAT2, LOC387720, FOXI2, MIR3200, MIR4470, MIR4297, EBF3, GOLGA7B, LBX1-AS1, LBX1, DUSP18, TERF1, CASC2, RAB11FIP2, GOLGA7B-DT, SBSPON, MORN4, BTBD16, FAM204A, PI4K2A, ZFYVE27,
EMX2OS, SFRP5, NABP2, SLC39A5, RNF41, TACC2, ANKRD52, SMARCC2, MYL6, MARVELD1, C10orf95, C10orf95-AS1, SLC68A1, AVPI1, TAF5, MYL6B, PCGF6, INA, LDB1, RPEL1, EMX2, LOC100500773, NOLC1, PPRC1, MIR3944,
PAOX, ECHS1, NT5C2, FUOM, PRAP1, HPS6, ARMH3, ACSM6, ACTR1A, YTHDC1, POLL, SLF2, MIR185, MIR3618, TANGO2, MIR1306, TWNK, LZTS2, MRPL43, SEMA4G, NKX2-3, BTRC, FBXW4, DPCD, MIR3158-1,
MIR3158-2, C10orf143, CUEDC2, PSD, FBXL15, MIR146B, NFKB2, LINC00867, SPRNP1, EXOSC1, TMPRSS11B, LHPP, MMS19, ZDHHC16, TMPRSS11E, UGT2B15, ANKRD2, C10orf62, HOGA1, LHFPL7, GLRX3, SFXN3, PDZD7, STAP1, BNIP3,
FAM24A, OGA, FGF8, NPM3, PDZD8, IKZF5, DMBT1L1, KCNIP2-AS1, KCNIP2, C10orf88, PSTK, CTAGE7P, ENO4, FAM24B-CUZD1, CUZD1, FAM24B, HTRA1, LOC399815, DMBT1, LINC01164, SHTN1, LOC100506253, ACADSB, TBX1, PARM1,
GBF1, LOC100507388, BTC, MIR608, TLX1NB, ADD3-AS1, TLX1, LINC00895, LOC100506255, HPS1, MIR4685, ATP5MK, NKX1-2, MIR1307, OAT, ADD3, TMPRSS11GP, FGFR2, LOC550113, TMPRSS11F, SYT14P1, ASCC2, FTLP10, TMPRSS11BNL, COQ10A,
KAZALD1, VAX1, RTL10, MIR3941, PLEKHA1, ARMS2, PITX3, ELOVL3, ARL9, MKI67, TBC1D10A, SF3A1, SRP72, PPAT, AASDH, PAICS, CCDC157, KIAA1656, PYROXD2, CNNM2, GRK5, GNB1L, EIF3A, NANOS1, CASTOR1,
PDCD11, CLRN3, RGS10, PRDX3, RNF215, DENND10, SFXN4, SNORA19, MIR4681, MN1, ARVCF, DGCR8, COMT, MIR4761, UQCR10, MIR1287, STN1, SLK, MIR4490, SLC18A2, KCNK18, FAM53B, ZRANB1, SMC3, GPR26,
DUSP5, MIR3663, XPNPEP1, SH3PXD2A, MXI1, MTMR3, SLC35E4, CALHM3, CALHM1, CALHM2, BUB3, HMX2, HMX3, KREMEN1, OSM, LIF, SPMAP2L, CFAP58, ZMAT5, MYO18B, LOC728040, AFM, SFR1, CYP17A1, MIR936,
CYP17A1-AS1, BORCS7, MIR609, CFAP43, BORCS7-ASMT, AFP, MIR4482, GSTO1, AS3MT, GSTO2, DHX32, ALB, FANK1, SEC14L4, RDH10, RPL7, COL17A1, AP1B1, TCN2, TXNRD2, NEURL1, TEX36, TEX36-AS1, PES1, GAL3ST1,
LOC283038, MTFP1, SEC14L6, HORMAD2, SEC14L2, FLJ37035, MMP21, EDRF1, MIR4484, BCCIP, UROS, BAG3, TIAL1, CFAP418-AS1, LOC100128531, TRMT2A, RANBP1, KIAA1671, MIR3653, SNORD125, HOPX, LINC01298, PRSS23, ZDHHC8, CABP7,
CPXM2, RASL10A, CFAP418, SGSM1, ZNRF3, SH3PXD2A-AS1, RASSF6, LOC100506368, ZNRF3-AS1, SEC14L3, SDC4P, SUFU, GP1BB, SEPTIN5, SEPT5-GP1BB, EWSR1, RHBDD3, ITPRIP, FZD4, GAS2L1, CFAP58-DT, EEF1AKMT2, ABRAXAS2, CRACD, TMEM135,
GRK3, LOC646513, STAU2-AS1, WBP1L, LRRC74BNL, TPST2, C22orf31, SMNDC1, GEM, USP41P, LOC729461, FAM230B, DGCR6L, TMEM191B, RIMBP3, PI4KAP1, CDH17, MIAT, GZMA, LOC100507657, CRYBB3, ME3, GZMK, ESM1, ASPH,
CRYBB2, PF4V1, CXCL1, PDP1, MIR378D2, HPS4, CCDC89, CREBZF, CCDC83, PICALM, CABIN1, TMEM126A, TMEM126B, UPB1, GSTTP2, MIR548J, EMID1, TFIP11, LOC100507599, LOC100130301, ASPHD2, SRRD, SPINK2, GSTT4, LOC391322,
GSTT1, CCDC81, OR7E2P, SCARF2, ZNF74, KLHL22, LOC388849, LINC00896, CXCL8, POM121L8P, CRYBB1, CRYBA4, LOC284865, SUSD2, LOC100652894, MED15, SFXN2, CDC20B, CCNO, MCIDAS, MIR449C, MIR449B, MIR449A, GPX8, CXCL6,
PF4, PPBP, SYTL2, MICAL3, FLJ45248, GSTT2, ARL3, IGFBP7-AS1, MIR3151, BAALC-AS1, LOC100132705, AZIN1, GGT2P, REST, RTN4R, SPECC1L, TRIM8, LOC100506753, AIFM3, CRKL, GUCD1, LZTR1, DDT, MIR1286, GGT5,
MIF, DDTL, TMEM64, SNRPD3, LOC100506351, POM121L9P, MIF-AS1, GSTT2B, SNAP29, BAALC-AS2, IGFBP7, LINC00534, P2RX6, THAP7, THAP7-AS1, MIR649, P2RX6P, LRRC74B, SLC7A4, DCSTAMP, BCR, EED, HIKESHI, KLF10, PDCL2,
NMU, EFCAB12, SNORA7B, MBD4, RPL32P3, SERPIND1, NOA1, POLR2B, CHCHD6, POM121L1P, GGTLC2, ATP6V1C1, RAB36, SEZ6L, WDFY3, TMPRSS11A, PI4KA, KDR, BCRP2, TMEM191A, PLXNA1, MIR648, SCART1, ADORA2A-AS1, ADORA2A,
NMNAT3, CTSC, SLC2A11, LOC100652871, LOC648691, ZNF70, ZHX2, PRAME, PAK1, TMEM165, CLOCK, SRD5A3-AS1, LOC100506486, FBXW4P1, EEFSEC, DNAJB8, DNAJB8-AS1, GATA2, LRRC75B, SYCE1, CHCHD10, C22orf15, MMP11, VPREB3, PODXL2,
MCM2, TPRA1, SMARCB1, DERL3, RGL4, PPP1R18, GUSBP11, DHX16, ZNF280A, MIR650, RSPH14, POLR2K, ANKRD46, LOC388882, ATAT1, IGLL5, C6orf136, IGLC1, RIMBP3B, MRPS18B, CYP2E1, RBFOX3, SRD5A3, LOC100132481, ABTB1,
FBXO43, ATP6V1E1, SPAG1, GNAZ, COX6C, IFT122, RNF19A, H1-8, GGT1, RHO, CECR2, ZNF280B, LOC100506633, POM121L4P, ADA2, LINC00528, SLC25A18, ISY1, ISY1-RAB43, CNBP, RAB43, ODF1, NUP210P1, PLXND1, BCRP3,
POM121L10P, COPG1, H1-10, PIWIL3, HDHD5-AS1, LOC100652901, SDF2L1, CCDC116, IL17RA, LRP5L, TMEM121B, HDHD5, MIR3198-1, C3orf22, PPP1R10, CRYBB2P1, CHST13, LOC90246, CECR3, ZDHHC8BP, NF2, MIR4471, ABCF1, TOP1P2, MIR877,
BCL2L13, HMCES, YDJC, IGLL3P, RGS22, TXNRD3, TPTE2P2, UROC1, DRICH1, ENDOV, MRPS31P5, THSD1P1, NEK3, GP9, BID, H1-10-AS1, MIR301B, MIR130B, ATP7B, UBE2L3, EPHB1, MIR1273A, RUVBL1, PPIL2, ALG11,
KLHL25, MIR4730, RAB7A, IGLL1, UTP14C, MIR9-3, NEK5, CECR7, LOC100506859, MIR9-3HG, CES5AP1, MIR606, THSD1, ZXDC, YPEL1, MIR1276, MGLL, LINC01565, MIR5002, EFCC1, CFAP92, LOC100294362, LOC100132731, GAB4, ACAD9,
KLHL38, SEC61A1, RNF213, ADGRF5, LOC653712, CCDC70, PRR23E, POLG, PRR3, ASAP1, DUSP29, KBTBD12, ZNF503-AS2, ZNF503, MEP1A, WDFY2, LOC339874, NUDT16L2P, MED4-AS1, MED4, RHCG, RPN1, ASAP1-IT1, ADCY8, POTEH,
LOC100508046, LOC400879, OR11H1, DERL1, MIR15A, MIR16-1, AKAP13, MIR4703, DLEU2, CKAP2, VPS36, CFAP100, RCBTB2, FER1L6-AS1, DLEU1, FER1L6, LOC100286925, LPAR6, TPTE2P3, PPM1F, TOP3B, DUSP13B, NEK11, BAALC, ASAP1-IT2,
FANCI, CPNE4, RB1, NUDT16, GNL1, ITM2B, KLF15, SLC41A3, MIR548AP, PRAMENP, SLC47A1, MIR3613, RB1-DT, KCNRG, TRIM13, COL6A6, SACK1A, C8orf76, MIR4663, SACK1A-AS1, SUGT1, DHRS12, RPL38, MGC16275, LOC644662,
SLC26A11, FGF5, TMEM272, ANXA13, SGSH, TTYH2, CARD14, SNORA59B, CFAP100-DT, ENGASE, MAPK1, MIR5693, LINC00462, VDAC2, COMTD1, MRPL3, INTS6-AS1, SNORA58, C1QTNF1, C1QTNF1-AS1, SRPRB, INTS6, SPRYD7, TICRR, ST13P4,
ZNF503-AS1, HAPLN3, CNMD, TMCC1, MFGE8, PPP2R3A, ALDH1L1-AS2, ZHX1-C8orf76, RLBP1, ABHD2, SAMD8, CCDC40, HNRNPA1L2, LINC00469, SERPINE3, MIR1268B, CBX2, GAA, CTAGE10P, EIF4A3, ZNF592, FAM124A, ALPK3, ALDH1L1-AS1, MTSS1,
ALDH1L1, CDC42EP4, PITPNB, CBX8, MTHFD2L, LINC00928, LOC100134391, CBX4, GPR142, CD300E, SLC28A1, MIR5704, HSFY1P1, ITGB5, ROPN1B, KIF19, RAB6B, TF, CD300LF, COL6A5, ZHX1, FAM91A1, PIK3R4, TBC1D16, MIR4316,
CD300LD-AS1, CD300LD, CD300LB, KPNA3, OLFM4, CD300C, C3orf36, ENPP7, TBC1D31, BMS1P20, TMEM47, EXT1, ANKRD66, GPRC5C, MED30, LOC400620, ALDH3A2, RAB37, CPSF4L, UMPS, BTBD17, MAGEB16, PCDH8, PI4KAP2, RIMBP3C,
TMEM191C, DLEU7, MIR5194, HIC2, DNAI2, MTNAP1, MSL2, MAGEB10, CD300A, MIR544B, SEPTIN9, SLCO2A1, NDUFB9, FLJ45079, TMCC1-DT, TATDN1, MIR3615, FAM174B, NHERF1, PDE8A, COG1, VCF1, SAP30BP, ATP2C1, SDK2,
SSTR2, ASTE1, VPREB1, EBPL, PGS1, GUCY1B2, OBI1, MIR4739, LINC02078, SLC39A11, DZIP1L, NAT9, TRIB1, A4GNT, DCAF8L2, ARL11, DCAF8L1, DIAPH3-AS1, DNAJC13, RNASEH2B, RNASEH2B-AS1, ATAD2, RECQL5, C13orf42, CDV3,
MIR548D1, MIR548AA1, FBXO32, CDADC1, XKR3, LOC100507217, STAU2, DIAPH3, FOXL2NB, FOXL2, MIR3175, FNDC3A, FAM47B, ERLN, SETDB2, DLEU7-AS1, TYW2, RNF139, MLNR, CDK3, SAMD12-AS1, PPP4R3C, TEN1-CDK3, TEN1, VENTXP1,
CYSLTR2, EVPL, LOC100132174, DIAPH3-AS2, MUC13, NTAQ1, TOPBP1, CYRIB, MIR3915, MIR548F5, ACKR4, ACAD11, PRR23A, PRR23B, PRR23C, ALG1L2, SLC30A8, POU4F1, ARVP6125, FAM86JP, SLC38A12, WBP2, TRIM47, FBF1, MRPL38,
ITGB4, UNC13D, ZNF572, RCBTB1, BPESC1, PHF11, FAM47A, LINC00930, CAB39L, MIR4666B, SMIM5, ACOX1, ALG1L1P, NSMCE2, SRP68, MAGEB6, MAGEB5, MAGEB18, GRIN2C, FDXR, NPHP3-ACAD11, MIR4662A, MIR4662B, ESYT3, UBA5,
CFAP299, NPHP3, ESYT1, CLDN18, MRAS, SQLE, TRH, TMEM108, LINC00989, EXOC7, GALR2, ZACN, TRIM65, NME9, NAA11, GK2, BFSP2, RNF157-AS1, CXXC1P1, LOC100507210, TMEM94, ANKRD62P1-PARP4P3, FAM120C, TPTEP1, TNRC6C,
FOXJ1, WASHC5, PCCB, PHF8, PQBP1, TIMM17B, SLC35A2, UNK, PIM2, DMD, WNK3, MYO15B, WDFY3-AS2, ARMC8, CCT8L2, GRIPAP1, KCND1, OTUD5, COL6A4P2, CASKIN2, GRB2, TFE3, TSEN54, NPHP3-AS1, FAM86HP,
DBR1, LINC00673, FTHL17, LLGL2, GGA3, BMP3, NR0B1, UXT-AS1, PHKA2, LINC00331, MRPS7, LOC100287042, MIF4GD, TASL, SLC25A19, GK, PHKA2-AS1, PIK3CB, LINC01088, UXT, ELK1, TAB3, CDKL5, ZNF81, LOC100507351,
ZNF630, MIR3678, SPACA5, LINC00964, RNF157, ARHGAP24, SSX6P, SLC47A2, SEC14L1, SAMD12, ZNF182, SPACA5B, FADS6, CCDC120, GPKOW, PRAF2, WDR45, CDR2L, TMC6, BCOR, MIR4767, LINC00511, AMOTL2, FAM47C, HEG1,
MAPK10, MAGEB2, MAGEB3, MAGEB1, MAGEB4, DUSP21, KDM6A, TDRD3, SCML2, TIMP1, MIR4769, ARAF, SYN1, CFP, KY, OTOP3, MIRLET7F2, MIR98, RS1, PPEF1, OTOP2, MRPL58, MIR4451, GALK1, USH1G,
SORCS1, KCTD2, COLEC10, OSBPL11, SSX1, MIR4738, H3-3B, AANAT, RHBDF2, BMP2K, SOX1-OT, SSX5, SNX4, SPACA7, PAQR3, MIR5096, PRKG2, LOC100506016, TNFRSF11B, GLRA2, MYCBP2-AS1, LINC01281, SEC31A, UBE2O, SPHK1,
ASB9P1, THAP9-AS1, SOX1, PRRG1, RAI2, CLN5, NUP85, WAS, DPYS, ADGRG2, LOC256374, WDR13, EBP, TBC1D25, RBM3, FAIM, ZNF148, RYK, ARHGEF7, ARX, FUNDC1, MID1IP1, EFHC2, HID1, HUWE1,
SLC16A5, THAP9, PDHA1, PCSK1N, ERAS, HDAC6, GLOD5, SUV39H1, PAGE1, BEND2, TSPAN7, SNTB1, PAGE5, GATA1, XAGE3, PISRT1, PLP2, PRICKLE3, MAGIX, KLF12, PPP1R2C, MAGED4, SNORA11D, XAGE1B, FAM156B,
XAGE2, SPANXN5, XAGE5, PAGE3, SSX2, LIN54, SSX2B, ARMC7, NLGN4X, SSX7, MIR3937, SSX8P, ATP5PD, MIR1587, FANCB, MAP3K15, MAGEH1, MIR4536-1, NDP, USP51, HSD17B10, RIBC1, SMC1A, MAOB, NHS,
FTSJ1, TEX29, FBXL3, PUDP, CEP70, LOC401589, MAGED4B, LOC100129860, PORCN, MIR4768, ATP11A, BORA, DDX53, SLC12A8, MIR4770, SUMO2, JPT1, SOX9-AS1, ZNF41, LINC01560, DCAF12L2, ABCB7, ARHGAP6, RNU6-79P, ZNF157,
SNORA11C, SCML1, MIR636, SRSF2, MFSD11, JMJD6, METTL23, MSL3, USP11, CDK16, USP27X-DT, MXRA7, STS, MIR188, MIR532, MIR502, MIR501, MIR362, MIR500A, MIR500B, MIR660, GAGE1, ACOT9, GEMIN8, TSIX,
SH3KBP1, ATP6AP2, NT5C, VCF2, MTRNR2L10, SYP, ATP11AUN, MOSPD2, XIST, USP27X, ALAS2, MAGED1, PAGE2, CLCN5, MPC1L, CXorf38, FRMPD4, CNKSR2, LOC100132831, GAGE12C, GAGE5, GAGE4, GAGE6, GAGE13, GAGE8,
GAGE7, GAGE12H, GAGE12I, GAGE12J, GAGE12B, GAGE12D, GAGE12E, GAGE12F, GAGE12G, GAGE2D, GAGE2E, GAGE2A, GAGE2B, GAGE2C, FAM156A, MIR548AX, MED14, MYCBP2, PAGE4, AMELX, MAOA, MIR548I1, CACNA1F, FOXR2, XAGE-4,
NAP1L2, NAP1L6P, PABPC1L2A, APEX2, EIF1AX, SCARNA9L, JPX, LOC729609, BCLAF3, MIR23C, MAP7D2, PRDX4, PIBF1, DIS3, CEP63, MZT1, SYTL5, GOLGA6L3P, H2AP, MIR548AJ2, SLC38A5, VCX2, ARSL, GYG2, KLF8,
NUDT10, H3P44, BMP15, TSR2, NUMA1, XG, LANCL3, XK, ANAPC15, TRO, FAM9B, ARSD-AS1, PFKFB1, LAMTOR1, MIR3165, LRTOMT, RBM10, NDUFB11, RRAGB, UBA1, INE1, ACP3, LOC100129520, SOX9, POLA1,
ARSD, ARSH, SCARNA23, LMO7, MIR5092, DIPK2B, PAGE2B, FAM9A, SSX4, SSX3, SSX4B, CHIC1, MAP2K4P1, CDX4, EDA2R, PHEX-AS1, PHEX, CBLL2, GNL3L, ANOS1, JADE3, TUBGCP3, TMEM65, ACAN, DDX3X,
CCDC22, FOXP3, PPP1R3F, PHKA1-AS1, DMRTC1, FAM236A, FAM226A, PABPC1L2B, FTX, DMRTC1B, LOC100132304, FAM226B, USP9X, SPIN4, RPS6KA3, UPRT, NEXMIF, PHKA1, PCYT1B, NUDT11, EZHIP, CENPVL2, CENPVL1, GSPT2, GCNA,
PDK3, RPGR, HCCS, OTC, PRPSAP1, CXorf58, KLHL15, ZFX, PTCHD1, ZFX-AS1, OGT, PTCHD1-AS, FGD1, APOO, ZC4H2, EIF2S3, MGAT5B, ACTRT1, MIR374B, MIR421, MIR374C, SAT1, TSPYL2, GPR173, ANAPC13,
SHROOM4, PHOX2A, INPPL1, MIR4788, KDM5C, IQSEC2, COPS4, FOLR3, VCX3A, FOLR1, DNAH17, REPS2, SNORD1A
